# heme biosynthetic process

Organism: Rattus norvegicus
Source: Gene Ontology annotations
Aspect: biological process
Evidence codes: IBA biological aspect of ancestor; IDA direct assay; IEA electronic annotation; ISO sequence orthology; ISS sequence or structural similarity; NAS non-traceable author statement

The chemical reactions and pathways resulting in the formation of heme, any compound of iron complexed in a porphyrin (tetrapyrrole) ring, from less complex precursors.

Genes annotated directly (20):
- Abcb10 (ATP binding cassette subfamily B member 10): involved in, ISO
- Abcg2 (ATP binding cassette subfamily G member 2): acts upstream of or within, ISO
- Alad (aminolevulinate dehydratase): acts upstream of or within, ISO | involved in, IDA PMID:1764448; ISS; IBA; IEA; 1 more
- Alas1 (5'-aminolevulinate synthase 1): involved in, IBA
- Alas2 (5'-aminolevulinate synthase 2): involved in, ISS; IBA; ISO
- Atp5if1 (ATP synthase inhibitory factor subunit 1): involved in, ISS; IBA; ISO
- Cox10 (cytochrome c oxidase assembly factor heme A:farnesyltransferase COX10): involved in, IEA
- Cpox (coproporphyrinogen oxidase): acts upstream of or within, ISO | involved in, IDA PMID:3955059; IBA; IEA
- Fech (ferrochelatase): acts upstream of or within, ISO | involved in, IDA PMID:3955059; IEA; ISO
- Flvcr1 (FLVCR choline and heme transporter 1): involved in, IEA
- Fxn (frataxin): involved in, ISO
- Hmbs (hydroxymethylbilane synthase): involved in, IBA; ISO
- Hnf1a (HNF1 homeobox A): acts upstream of or within, ISO
- Pgrmc1 (progesterone receptor membrane component 1): involved in, ISS; IEA; ISO
- Ppox (protoporphyrinogen oxidase): acts upstream of or within, ISO | involved in, IDA PMID:3955059; IBA; IEA; ISO
- Slc11a2 (solute carrier family 11 member 2): acts upstream of or within, ISO
- Tmem14c (transmembrane protein 14C): acts upstream of or within, ISO | involved in, IBA
- Tmem14cl1 (transmembrane protein 14C like 1): acts upstream of or within, ISO | involved in, IBA
- Urod (uroporphyrinogen decarboxylase): acts upstream of or within, ISO | involved in, NAS PMID:3658690; IBA
- Uros (uroporphyrinogen III synthase): involved in, IEA; ISO

Further genes annotated to more specific terms (1):
Cox15

Identifier: GO:0006783
Synonyms: haem biosynthesis; haem biosynthetic process; heme anabolism; heme biosynthesis; heme formation; heme synthesis
Parent terms: is a porphyrin-containing compound biosynthetic process; is a heme metabolic process; is a pigment biosynthetic process
Child terms with annotated genes: heme A biosynthetic process (10); heme B biosynthetic process (10)
